Organism: Canis lupus familiaris
Source: Gene Ontology annotations
Aspect: biological process
Evidence codes: IEA electronic annotation

Genes annotated directly (1):
- CLU (clusterin): involved in, IEA

GO term: positive regulation of neurofibrillary tangle assembly
Any process that activates or increases the frequency, rate or extent of neurofibrillary tangle assembly.
Identifier: GO:1902998
Synonyms: positive regulation of neurofibrillary tangle formation; up regulation of neurofibrillary tangle assembly; up regulation of neurofibrillary tangle formation; up-regulation of neurofibrillary tangle assembly; up-regulation of neurofibrillary tangle formation; upregulation of neurofibrillary tangle assembly
Parent terms: is a positive regulation of inclusion body assembly; is a regulation of neurofibrillary tangle assembly
Regulates: positively regulates neurofibrillary tangle assembly
